Compound: ciclacillin
Species: Homo sapiens
Database: DSigDB
Evidence: text mining of abstracts

Genes named with it (1):
- CYREN (cell cycle regulator of NHEJ): PMID 22895404, 20036691, 20873076, 20882302, 24123663, 23652654
